# labyrinthitis

Organism: Mus musculus
Source: Rat Genome Database disease ontology annotations
Evidence codes: IEP expression pattern; ISO sequence orthology

An otitis interna which involves inflammation of the labyrinths.

Genes annotated directly (2):
- Il10ra (interleukin 10 receptor, alpha): ISO PMID:25780042
- Tnf (tumor necrosis factor): IEP PMID:12943369

Identifier: DOID:1468
Synonyms: labyrinthitides
Parent terms: is a otitis interna; is a Otitis
